Naive CD8+ T cell, Bone marrow, Underlying hematologic malignancy
Homo sapiens, CellMarker 2.0

Papers: T-cell receptor-α repertoire of CD8+ T cells following allogeneic stem cell transplantation using next-generation sequencing. Haematologica 2019 (PMID 30262565)
Tissue: Bone marrow
Condition: Underlying hematologic malignancy

Marker genes (2):
- CCR7 (C-C motif chemokine receptor 7): experiment (PMID 30262565)
- CD45RA: experiment (PMID 30262565)
